microRNA set: negative regulation of cellular response to transforming growth factor beta stimulus
Species: Homo sapiens
Database: miEAA, miRPathDB GO Biological process mature

microRNAs (22):
- hsa-miR-125a-5p
- hsa-miR-130a-3p
- hsa-miR-140-5p
- hsa-miR-145-5p
- hsa-miR-15a-5p
- hsa-miR-15b-5p
- hsa-miR-16-5p
- hsa-miR-185-5p
- hsa-miR-18a-5p
- hsa-miR-199a-5p
- hsa-miR-200b-3p
- hsa-miR-203a-3p
- hsa-miR-22-3p
- hsa-miR-27a-3p
- hsa-miR-3151-5p
- hsa-miR-34a-5p
- hsa-miR-34b-5p
- hsa-miR-34c-5p
- hsa-miR-449a
- hsa-miR-574-3p
- hsa-miR-590-5p
- hsa-miR-663a
